Organism: Mus musculus
Source: Gene Ontology annotations
Aspect: biological process
Evidence codes: IMP mutant phenotype; ISO sequence orthology

Genes annotated directly (2):
- Dkc1 (dyskeratosis congenita 1, dyskerin): acts upstream of or within, IMP PMID:23726835
- Nolc1 (nucleolar and coiled-body phosphoprotein 1): involved in, ISO

Further genes annotated to more specific terms (1):
- Parn (poly(A)-specific ribonuclease (deadenylation nuclease))

GO term: box H/ACA sno(s)RNA metabolic process
The chemical reactions and pathways involving box H/ACA type small nucleolar RNA.
Identifier: GO:0033979
Parent terms: is a sno(s)RNA metabolic process
Child terms with annotated genes: box H/ACA sno(s)RNA processing (2)
